microRNA set: mesenchymal stem cell proliferation (GO:0097168)
Species: Mus musculus
Database: miEAA, GO Annotations indirect mature

microRNAs (5):
- mmu-miR-741-3p
- mmu-miR-3062-5p
- mmu-miR-142a-5p
- mmu-miR-340-5p
- mmu-miR-539-5p
